negative regulation of gtpase activity
Homo sapiens, Harmonizome dataset GO Biological Process Annotations

Any process that stops or reduces the rate of GTP hydrolysis by a GTPase. (Gene Ontology, GO_0034260)

Link: http://amigo.geneontology.org/amigo/term/GO:0034260
Set type: biological process
Association: gene-biological process associations from curated gene annotations
Measurement: association by literature curation

Genes (20):
PLXNB3, RASA4, PTPRN2, ARL2, F11R, USP17L2, LRRK2, ARRB2, FICD, HRAS, ARFGEF1, DAB2IP, AMOT, GMIP, TMED2, CPEB2, BCAS3, FZD10, SH3BP4, RCC2
